Organism: Candida albicans SC5314
Source: Gene Ontology annotations
Aspect: cellular component
Evidence codes: IBA biological aspect of ancestor; IEA electronic annotation

Genes annotated directly (1):
- MDN1 (AAA family ATPase midasin): part of, IEA

Genes annotated directly: part of, IBA (20):
CAALFM_C104710CA, CAALFM_C204570WA, CAALFM_C302040CA, CAALFM_C306160CA, CAALFM_C306390WA, CAALFM_CR08410WA, ECM1, ERB1, MAK16, MRT4, NIP7, NSA1, NSA2, REI1, RPF1, RRP15, RRS1, SPB1, SSF1, YTM1

Further genes annotated to more specific terms (1):
- NOC2 (mRNA-binding ribosome synthesis protein)

GO term: preribosome, large subunit precursor
A preribosomal complex consisting of 27SA, 27SB, and/or 7S pre-rRNA, 5S rRNA, ribosomal proteins including late-associating large subunit proteins, and associated proteins; a precursor of the eukaryotic cytoplasmic large ribosomal subunit.
Identifier: GO:0030687
Parent terms: is a preribosome
Child terms with annotated genes: Noc1p-Noc2p complex (1); Noc2p-Noc3p complex (1)
